cellular response to pyrimidine ribonucleotide
Canis lupus familiaris, Gene Ontology annotations

Any process that results in a change in state or activity of a cell (in terms of movement, secretion, enzyme production, gene expression, etc.) as a result of a pyrimidine ribonucleotide stimulus.

Identifier: GO:1905835
Parent terms: is a cellular response to nitrogen compound; is a cellular response to oxygen-containing compound; is a response to pyrimidine ribonucleotide
Aspect: biological process
Evidence codes: IBA biological aspect of ancestor; IEA electronic annotation

Genes annotated directly (1):
- P2RY6 (pyrimidinergic receptor P2Y6): involved in, IBA; IEA
